Organism: Homo sapiens
Source: miEAA, GO Annotations indirect mature

microRNAs (34):
hsa-miR-96-5p, hsa-miR-4471, hsa-miR-4426, hsa-miR-19a-5p, hsa-miR-6740-3p, hsa-miR-335-5p, hsa-miR-34a-5p, hsa-miR-6837-3p, hsa-miR-26b-5p, hsa-miR-4481, hsa-miR-4745-5p, hsa-miR-4645-5p, hsa-miR-4647, hsa-miR-1292-5p, hsa-miR-181a-5p, hsa-miR-363-5p, hsa-let-7b-5p, hsa-miR-8059, hsa-miR-515-5p, hsa-miR-6871-5p, hsa-miR-519a-3p, hsa-miR-8071, hsa-miR-3138, hsa-miR-766-3p, hsa-miR-4662b,
hsa-miR-1293, hsa-miR-377-3p, hsa-miR-942-5p, hsa-miR-205-3p, hsa-miR-4289, hsa-miR-4673, hsa-miR-3925-3p, hsa-miR-6745, hsa-miR-519e-5p

microRNA set: regulation of integrin-mediated signaling pathway (GO:2001044)
